Relations of Homo sapiens IL1F10 in curated interaction databases, through Pathway Commons

IL1F10 interacts with IL1R1 (HPRD) [PMID 11278614]; IMPDH2 (IntAct/BioGRID) [PMID 32296183]; INPPL1 (BioGRID) [PMID 33961781]; ISCA1 (BioGRID) [PMID 33961781]; KLHL18 (BioGRID) [PMID 33961781]; KLHL42 (BioGRID) [PMID 33961781]; N4BP1 (BioGRID) [PMID 33961781]; OAZ3 (IntAct/BioGRID) [PMID 28514442, 33961781]; SETDB2 (BioGRID) [PMID 33961781].